Organism: Homo sapiens
Source: Enrichr library GlyGen Glycosylated Proteins 2022
Set type: proteins carrying a glycan
Resource: https://www.glygen.org/

Genes (48):
AKAP11, APMAP, ASPN, AZGP1, BGN, CALU, CEMIP2, CERS2, CLU, COL12A1, COL6A1, CPD, DCN, DSG2, EPHA2, FGFR2, FN1, GGH, HYOU1, ITIH4, JCHAIN, KLK1, KLK3, L1CAM, LAMC1,
LAMP1, LRPAP1, LTBP2, LTF, MUC2, P4HA1, PIGR, PLAT, POSTN, PRNP, PSAP, PTGDS, RCN1, RCN3, RPN2, SERPINA6, SERPINH1, SIGLEC5, SLC12A6, TF, TG, THBS1, TIMP1

Gene list: G10256JP
